cebpb
Homo sapiens, Harmonizome dataset GeneRIF Biological Term Annotations

CCAAT/enhancer binding protein (C/EBP), beta. This intronless gene encodes a transcription factor that contains a basic leucine zipper (bZIP) domain. The encoded protein functions as a homodimer but can also form heterodimers with CCAAT/enhancer-binding proteins alpha, delta, and gamma. Activity of this protein is important in the regulation of genes involved in immune and inflammatory responses, among other processes. The use of alternative in-frame AUG start codons results in multiple protein isoforms, each with distinct biological functions. [provided by RefSeq, Oct 2013] (NCBI Entrez Gene Database, 1051)

Set type: biological term
Association: gene-biological term associations from literature-supported statements describing functions of genes
Measurement: association by literature curation

Genes (9):
BCR, CDKN1A, CEBPB, MAPK7, MMP1, SFTPB, TNF, USF2, YY1
